# GO0043548 phosphatidylinositol 3 kinase binding

Organism: Mus musculus
Source: miEAA, miRWalk GO mature

microRNAs (27):
mmu-let-7b-5p, mmu-let-7e, mmu-let-7e-5p, mmu-miR-124-3p, mmu-miR-133a-3p, mmu-miR-145a-5p, mmu-miR-149-5p, mmu-miR-15a-5p, mmu-miR-1a-3p, mmu-miR-205-5p, mmu-miR-219a-5p, mmu-miR-223-3p, mmu-miR-26a-5p, mmu-miR-297a-5p, mmu-mir-29a, mmu-miR-301b-3p, mmu-miR-30e-5p, mmu-miR-324-3p, mmu-miR-340-5p, mmu-miR-34b-5p, mmu-miR-362-5p, mmu-miR-375-3p, mmu-miR-425-5p, mmu-miR-449a-5p, mmu-miR-758-3p,
mmu-miR-7b-5p, mmu-miR-9-5p
